microRNA set: ECT2
Species: Homo sapiens
Database: miEAA, miRTarBase mature

microRNAs (13):
hsa-miR-122b-5p, hsa-miR-132-3p, hsa-miR-141-5p, hsa-miR-142-3p, hsa-miR-192-5p, hsa-miR-193b-3p, hsa-miR-215-5p, hsa-miR-223-3p, hsa-miR-26b-5p, hsa-miR-27a-3p, hsa-miR-30c-5p, hsa-miR-4255, hsa-miR-96-5p
